Dysbiosis
Mus musculus, Rat Genome Database disease ontology annotations

Changes in quantitative and qualitative composition of MICROBIOTA. The changes may lead to altered host microbial interaction or homeostatic imbalance that can contribute to a disease state often with inflammation.

Identifier: DOID:9007204
Synonyms: Disbacterioses; Disbacteriosis; Disbioses; Disbiosis; Dysbacterioses; Dysbacteriosis
Parent terms: is a Pathologic Processes
Evidence codes: IEP expression pattern; IMP mutant phenotype; ISO sequence orthology

Genes annotated directly (11):
- Alpi (alkaline phosphatase, intestinal): ISO PMID:28985873
- Bdnf (brain derived neurotrophic factor): IEP PMID:30417952
- Foxp3 (forkhead box P3): treatment, ISO PMID:32227764
- Gabra1 (gamma-aminobutyric acid type A receptor subunit alpha 1): IEP PMID:30417952
- Gper1 (G protein-coupled estrogen receptor 1): ameliorates, ISO PMID:30354811
- Il10 (interleukin 10): treatment, ISO PMID:32227764
- Il21 (interleukin 21): treatment, ISO PMID:32227764
- Nlrp3 (NLR family, pyrin domain containing 3): ISO from CTD PMID:40602439
- Rorc (RAR-related orphan receptor gamma): treatment, ISO PMID:32227764
- Socs1 (suppressor of cytokine signaling 1): IMP PMID:30820436
- Tlr4 (toll-like receptor 4): ISO from CTD PMID:35390362
